Syringoma
Homo sapiens, Harmonizome dataset DISEASES Text-mining Gene-Disease Association Evidence Scores 2025

Set type: disease
Association: gene-disease associations from automated text-mining of biomedical literature
Measurement: association by text-mining

Genes (76):
PLAG1, CEACAM5, KRT7, PIP, KRT15, KRT5, KRT20, ZNF444, KRT10, TFE3, CHCHD7, EWSR1, TRPS1, SOX10, PHF1, TCEA1, ENO2, KRT17, KRT14, PHLDA1, S100A2, PTGER4, MITF, CD34, CYLD,
KRT19, NFIB, PBX3, PBX1, TFEC, NDRG1, PGR, CD1E, CD1A, CD1B, GFAP, S100A6, KRT77, MME, CD1C, TP63, KLF17, CD1D, SYCE1, MID2, KIT, HMGA2, MYLK3, RNGTT, KRT8,
RFNG, CRTC1, FLCN, IVL, TP53, SMARCB1, HRAS, EGR4, PTCH1, OVCH1, CLDN4, ATP2A1, DCD, LIFR, TCHH, MFNG, S100B, FUS, MYL6, EN1, AR, KRT33B, MYB, KRT39, CALD1,
CACNA1S
